Myoclonic tremor
Homo sapiens, Human Phenotype Ontology gene annotations

A tremor-like cortical myoclonus. The tremulous movements are in fact small, high-frequency myoclonic jerks, induced by posture or action. They can be mild, but can also be more incapacitating. When present in the lower limbs, these may lead to gait disorders and even drop attacks. These tremor-like movements during action can be mistaken for essential tremor or epileptic seizures.

Identifier: HP:0033054
Parent terms: is a Cortical myoclonus

Genes with this phenotype in their diseases (2):
- RAPGEF2 (Rap guanine nucleotide exchange factor 2): epilepsy, familial adult myoclonic, 7 (OMIM:618075)
- TNRC6A (trinucleotide repeat containing adaptor 6A): epilepsy, familial adult myoclonic, 6 (OMIM:618074)
